Regulator (lncRNA or gene): BOK-AS1 (BOK antisense RNA 1)
Species: Homo sapiens
Database: LncTarD

Positively regulated targets (1):
- CCN4 (cellular communication network factor 4): Esophagus squamous cell carcinoma, radioresistance(+); PMID 25749038

Negatively regulated targets (1):
- BOK (BCL2 family apoptosis regulator BOK): Cervical cancer, apoptosis process(-); PMID 19287972
